Set: IOMMLEE-central nervous system
Species: Homo sapiens
Database: Enrichr library Achilles fitness
Set type: genes whose shRNA knockdown changes the fitness of a cancer cell line more than in other lines
Resource: http://www.broadinstitute.org/achilles

Fitness increased (52):
- AIRE (autoimmune regulator)
- AMDHD1 (amidohydrolase domain containing 1)
- ANOS1 (anosmin 1)
- ARNT (aryl hydrocarbon receptor nuclear translocator)
- BMP7 (bone morphogenetic protein 7)
- CABP1 (calcium binding protein 1)
- CASP7 (caspase 7)
- CCNI (cyclin I)
- CPA6 (carboxypeptidase A6)
- CUL3 (cullin 3)
- CXCL1 (C-X-C motif chemokine ligand 1)
- CYB5R3 (cytochrome b5 reductase 3)
- CYP2A6 (cytochrome P450 family 2 subfamily A member 6)
- DLX1 (distal-less homeobox 1)
- DYNLL1 (dynein light chain LC8-type 1)
- FPR3 (formyl peptide receptor 3)
- FUS (FUS DNA/RNA binding protein)
- H2AB1 (H2A.B variant histone 1)
- H2AB3 (H2A.B variant histone 3)
- HAAO (3-hydroxyanthranilate 3,4-dioxygenase)
- HTT (huntingtin)
- IFNA13 (interferon alpha 13)
- IGFBP5 (insulin like growth factor binding protein 5)
- KDM3B (lysine demethylase 3B)
- KRT19 (keratin 19)
- L3MBTL1 (L3MBTL histone methyl-lysine binding protein 1)
- MAP6 (microtubule associated protein 6)
- ME2 (malic enzyme 2)
- MIF (macrophage migration inhibitory factor)
- MTHFD1 (methylenetetrahydrofolate dehydrogenase, cyclohydrolase and formyltetrahydrofolate synthetase 1)
- MUC7 (mucin 7, secreted)
- NUP153 (nucleoporin 153)
- PRKAR1A (protein kinase cAMP-dependent type I regulatory subunit alpha)
- PTPN1 (protein tyrosine phosphatase non-receptor type 1)
- PTPN11 (protein tyrosine phosphatase non-receptor type 11)
- RBM10 (RNA binding motif protein 10)
- RGL4 (ral guanine nucleotide dissociation stimulator like 4)
- RPAP1 (RNA polymerase II associated protein 1)
- RPL34 (ribosomal protein L34)
- RPS6 (ribosomal protein S6)
- SHC4 (SHC adaptor protein 4)
- SLC2A5 (solute carrier family 2 member 5)
- SMU1 (SMU1 DNA replication regulator and spliceosomal factor)
- SNRPD1 (small nuclear ribonucleoprotein D1 polypeptide)
- SNRPD2 (small nuclear ribonucleoprotein D2 polypeptide)
- SYNCRIP (synaptotagmin binding cytoplasmic RNA interacting protein)
- THBS1 (thrombospondin 1)
- ZBTB22 (zinc finger and BTB domain containing 22)
- ZC3H13 (zinc finger CCCH-type containing 13)
- ZNF174 (zinc finger protein 174)
- ZNF267 (zinc finger protein 267)
- ZNF619 (zinc finger protein 619)

Fitness decreased (103):
- RAB36 (RAB36, member RAS oncogene family)
- SEC23B (SEC23 homolog B, COPII component)
- UGT2B15 (UDP glucuronosyltransferase family 2 member B15)
- GPS1 (G protein pathway suppressor 1)
- RERG (RAS like estrogen regulated growth inhibitor)
- WWTR1 (WW domain containing transcription regulator 1)
- HS6ST3 (heparan sulfate 6-O-sulfotransferase 3)
- RAB31 (RAB31, member RAS oncogene family)
- PCDH15 (protocadherin related 15)
- FBXL20 (F-box and leucine rich repeat protein 20)
- PLXNA4 (plexin A4)
- HCN1 (hyperpolarization activated cyclic nucleotide gated potassium channel 1)
- GATM (glycine amidinotransferase)
- RPS25 (ribosomal protein S25)
- TNFRSF17 (TNF receptor superfamily member 17)
- MYL12A (myosin light chain 12A)
- RAB35 (RAB35, member RAS oncogene family)
- OR56B1 (olfactory receptor family 56 subfamily B member 1)
- NECTIN4 (nectin cell adhesion molecule 4)
- ARSF (arylsulfatase F)
- SLC4A7 (solute carrier family 4 member 7)
- RNF144A (ring finger protein 144A)
- PLA2R1 (phospholipase A2 receptor 1)
- SACS (sacsin molecular chaperone)
- FETUB (fetuin B)
- STX17 (syntaxin 17)
- SYT13 (synaptotagmin 13)
- LSM1 (LSM1 homolog, mRNA degradation associated)
- XPOT (exportin for tRNA)
- CASP8AP2 (caspase 8 associated protein 2)
- ELAVL2 (ELAV like RNA binding protein 2)
- SLCO1B1 (solute carrier organic anion transporter family member 1B1)
- RASA2 (RAS p21 protein activator 2)
- MTCH2 (mitochondrial carrier 2)
- DDX52 (DExD-box helicase 52)
- DTX3L (deltex E3 ubiquitin ligase 3L)
- PSMB1 (proteasome 20S subunit beta 1)
- AGAP3 (ArfGAP with GTPase domain, ankyrin repeat and PH domain 3)
- FBXW2 (F-box and WD repeat domain containing 2)
- OLFM1 (olfactomedin 1)
- KCNK10 (potassium two pore domain channel subfamily K member 10)
- DBH (dopamine beta-hydroxylase)
- LPAR4 (lysophosphatidic acid receptor 4)
- ZNF35 (zinc finger protein 35)
- ZNF79 (zinc finger protein 79)
- SPOCK3 (SPARC (osteonectin), cwcv and kazal like domains proteoglycan 3)
- PLCB4 (phospholipase C beta 4)
- NUDT9 (nudix hydrolase 9)
- EIF4G1 (eukaryotic translation initiation factor 4 gamma 1)
- SCN1B (sodium voltage-gated channel beta subunit 1)
- DNAI7 (dynein axonemal intermediate chain 7)
- HSDL2 (hydroxysteroid dehydrogenase like 2)
- USP7 (ubiquitin specific peptidase 7)
- LILRA2 (leukocyte immunoglobulin like receptor A2)
- GPR15 (G protein-coupled receptor 15)
- ARL3 (ARF like GTPase 3)
- TAF8 (TATA-box binding protein associated factor 8)
- MDM4 (MDM4 regulator of p53)
- ATXN10 (ataxin 10)
- RBBP6 (RB binding protein 6, ubiquitin ligase)
- RNF19B (ring finger protein 19B)
- NME5 (NME/NM23 family member 5)
- TOMM40 (translocase of outer mitochondrial membrane 40)
- CYP2R1 (cytochrome P450 family 2 subfamily R member 1)
- FKBP9 (FKBP prolyl isomerase 9)
- SPATS2L (spermatogenesis associated serine rich 2 like)
- PRDM10 (PR/SET domain 10)
- RUVBL1 (RuvB like AAA ATPase 1)
- PRSS48 (serine protease 48)
- NRIP3 (nuclear receptor interacting protein 3)
- RNF138 (ring finger protein 138)
- PRKAR2A (protein kinase cAMP-dependent type II regulatory subunit alpha)
- EED (embryonic ectoderm development)
- GVINP1 (GTPase, very large interferon inducible pseudogene 1)
- UBR5 (ubiquitin protein ligase E3 component n-recognin 5)
- ACOT12 (acyl-CoA thioesterase 12)
- LPAR3 (lysophosphatidic acid receptor 3)
- FERMT1 (FERM domain containing kindlin 1)
- RUNDC3A (RUN domain containing 3A)
- CD99 (CD99 molecule (Xg blood group))
- CETN3 (centrin 3)
- SLC37A1 (solute carrier family 37 member 1)
- F3 (coagulation factor III, tissue factor)
- BRAF (B-Raf proto-oncogene, serine/threonine kinase)
- PPP1R8 (protein phosphatase 1 regulatory subunit 8)
- PDCD1 (programmed cell death 1)
- POLE2 (DNA polymerase epsilon 2, accessory subunit)
- ZNF521 (zinc finger protein 521)
- MARF1 (meiosis regulator and mRNA stability factor 1)
- SPHK1 (sphingosine kinase 1)
- HAUS1 (HAUS augmin like complex subunit 1)
- TAS2R5 (taste 2 receptor member 5)
- SUB1 (SUB1 regulator of transcription)
- GABRB3 (gamma-aminobutyric acid type A receptor subunit beta3)
- RNF168 (ring finger protein 168)
- HTR1E (5-hydroxytryptamine receptor 1E)
- CHRNB2 (cholinergic receptor nicotinic beta 2 subunit)
- PTBP3 (polypyrimidine tract binding protein 3)
- MS4A2 (membrane spanning 4-domains A2)
- S100A7A (S100 calcium binding protein A7A)
- ADAMTS1 (ADAM metallopeptidase with thrombospondin type 1 motif 1)
- GPN3 (GPN-loop GTPase 3)
- LMO1 (LIM domain only 1)
